# response to iron(III) ion

Organism: Pseudomonas aeruginosa PAO1
Source: Gene Ontology annotations
Aspect: biological process
Evidence codes: IBA biological aspect of ancestor

Any process that results in a change in state or activity of a cell or an organism (in terms of movement, secretion, enzyme production, gene expression, etc.) as a result of an iron(III) ion stimulus.

Genes annotated directly (2):
- arnT (4-amino-4-deoxy-L-arabinose lipid A transferase): involved in, IBA
- PA4818 (hypothetical protein): involved in, IBA

Identifier: GO:0010041
Synonyms: response to iron(III)
Parent terms: is a response to iron ion
